Set: CK1G1
Species: Homo sapiens
Database: Harmonizome dataset Kinase Library Serine Threonine Kinome Atlas
Description: casein kinase 1, gamma 1. This gene encodes a member of the casein kinase I gene family. The encoded protein is a serine/threonine kinase that phosphorylates acidic proteins, and participates in pathways for cell growth. [provided by RefSeq, Nov 2011] (NCBI Entrez Gene Database, 53944)
Set type: kinase
Association: substrate-kinase associations from high-thorughput phosphoproteomics data
Measurement: protein phosphorylation by PSPA

Genes (100):
LGALS3, NRAP, CASP8, TMEM245, NBEA, NUP50, CYTIP, SIK2, TERF2IP, FMNL1, RBM10, PDZD8, CCDC61, NCOR2, EIF1AX, EIF1AY, LIMD1, DDX21, MFAP3L, CEP97, ARHGEF12, SCAF1, KMT2A, TTN, STK17B,
BAZ1B, LTV1, PRPF38A, ATP4A, MAPK7, PELI1, JADE1, CEP164, DIP2B, ARVCF, EIF4B, GRIPAP1, MYO18A, PACSIN1, NUCLEOLIN, AHNAK, MLPH, TNFRSF18, VIM, NUP205, ANLN, MYH11, TMEM9, CEP131, ELFN2,
PTPN13, PCM1, CASP8AP2, DCAF5, GRK4, ADGRA2, ZC3H13, RFX7, ARHGAP23, LRRC41, KRT19, INF2, MSR1, CAMSAP1, VPS13B, KRR1, SMPD3, SORBS1, TGS1, AMER1, USP15, PLD1, DOCK9, DOCK7, BABAM1,
TRIM28, GRM5, UPK3BL1, TLN1, TOP2B, SPAG9, ZBTB24, MAP2K3, RETREG3, ATP1A3, ATP1A2, PIEZO2, SEC16A, TCF4, LRRFIP2, ZC3H4, FER, SYTL3, SVIL, RASEF, SYNRG, CDC25B, FLNC, NPEPPS, ATP1A1
